Organism: Homo sapiens
Source: Harmonizome dataset GO Biological Process Annotations 2015
Set type: biological process

Genes (15):
- TCAP (titin-cap)
- MYH6 (myosin heavy chain 6)
- ADRA1B (adrenoceptor alpha 1B)
- CHD7 (chromodomain helicase DNA binding protein 7)
- MYH7 (myosin heavy chain 7)
- GJA1 (gap junction protein alpha 1)
- BMP10 (bone morphogenetic protein 10)
- HAND2 (heart and neural crest derivatives expressed 2)
- MYH10 (myosin heavy chain 10)
- SCUBE1 (signal peptide, CUB domain and EGF like domain containing 1)
- NKX2-5 (NK2 homeobox 5)
- ASXL2 (ASXL transcriptional regulator 2)
- MNAT1 (MNAT1 component of CDK activating kinase)
- ADRA1A (adrenoceptor alpha 1A)
- MEF2D (myocyte enhancer factor 2D)

Gene set: adult heart development
The process whose specific outcome is the progression of the adult heart over time, from its formation to the mature structure. (Gene Ontology, GO_0007512)
Link: http://amigo.geneontology.org/amigo/term/GO:0007512
